Organism: Danio rerio
Source: FishEnrichr library GO Biological Process GeneRIF Predicted zscore
Set type: genes predicted for the term from their co-expression with genes already linked to it

Genes (65):
- myo1cb (myosin Ic, paralog b)
- csad (cysteine sulfinic acid decarboxylase)
- pllp (plasmolipin)
- cd36 (CD36 molecule (CD36 blood group))
- ret (ret proto-oncogene receptor tyrosine kinase)
- cxcl12a (C-X-C motif chemokine ligand 12a)
- cxadr (CXADR cell adhesion molecule)
- ihha (Indian hedgehog signaling molecule a)
- atp1a1a.5 (ATPase Na+/K+ transporting subunit alpha 1a, tandem duplicate 5)
- fgfrl1a (fibroblast growth factor receptor like 1a)
- snu13b (SNU13 homolog, small nuclear ribonucleoprotein b (U4/U6.U5))
- ush1c (Usher syndrome 1C)
- pes1 (pescadillo ribosomal biogenesis factor 1)
- mthfd1b (methylenetetrahydrofolate dehydrogenase (NADP+ dependent) 1b)
- zar1 (zygote arrest 1)
- slc31a1 (solute carrier family 31 member 1)
- tm4sf5 (transmembrane 4 L six family member 5)
- pitpnaa (phosphatidylinositol transfer protein, alpha a)
- igf1ra (insulin like growth factor 1a receptor)
- pdx1 (pancreatic and duodenal homeobox 1)
- itchb (itchy E3 ubiquitin protein ligase b)
- nherf1a (NHERF family PDZ scaffold protein 1a)
- stab2 (stabilin 2)
- hsp90aa1.1 (heat shock protein 90 alpha family class A member 1, tandem duplicate 1)
- myf5 (myogenic factor 5)
- cyp3a65 (cytochrome P450, family 3, subfamily A, polypeptide 65)
- avd (avidin)
- nom1 (nucleolar protein with MIF4G domain 1)
- tm4sf4 (transmembrane 4 L six family member 4)
- slc26a6l1 (solute carrier family 26 member 6, like 1)
- slc34a2a (solute carrier family 34 member 2a)
- ehd1b (EH domain containing 1b)
- sigirr (single immunoglobulin and toll-interleukin 1 receptor (TIR) domain)
- eif4ebp3l (eukaryotic translation initiation factor 4E binding protein 3, like)
- hbaa1 (hemoglobin, alpha adult 1)
- sulf1 (sulfatase 1)
- ezra (ezrin a)
- ildr1b (immunoglobulin like domain containing receptor 1b)
- abcc4 (ATP binding cassette subfamily C member 4 (PEL blood group))
- fbl (fibrillarin rRNA 2'-O-methyltransferase)
- fabp1b.1 (fatty acid binding protein 1b, tandem duplicate 1)
- tbx1 (T-box transcription factor 1)
- rbpja (recombination signal binding protein for immunoglobulin kappa J region a)
- caprin2 (caprin family member 2)
- smyd5 (SMYD family member 5)
- erbb3b (erb-b2 receptor tyrosine kinase 3b)
- fabp2 (fatty acid binding protein 2, intestinal)
- met (MET proto-oncogene, receptor tyrosine kinase)
- cd164 (CD164 molecule, sialomucin)
- ifi30a (IFI30 lysosomal thiol reductase a)
- erbb2 (erb-b2 receptor tyrosine kinase 2)
- gspt1l (G1 to S phase transition 1, like)
- slc12a3 (solute carrier family 12 member 3)
- unc45b (unc-45 myosin chaperone B)
- amotl2a (angiomotin like 2a)
- slc5a12 (solute carrier family 5 member 12)
- pcdh18b (protocadherin 18b)
- slc4a2a (solute carrier family 4 member 2a)
- hnf1ba (HNF1 homeobox Ba)
- maoa (monoamine oxidase a)
- asah2 (N-acylsphingosine amidohydrolase 2)
- cd2ap (CD2 associated protein)
- yap1 (Yes1 associated transcriptional regulator)
- myo1b (myosin IB)
- slc43a1a (solute carrier family 43 member 1a)

Set: regulation of smooth muscle tissue development (GO:1905899)
